Organism: Homo sapiens
Source: Harmonizome dataset GeneRIF Biological Term Annotations
Set type: biological term
Association: gene-biological term associations from literature-supported statements describing functions of genes
Measurement: association by literature curation

Genes (26):
- MUC2 (mucin 2, oligomeric mucus/gel-forming)
- CXCL8 (C-X-C motif chemokine ligand 8)
- MUC17 (mucin 17, cell surface associated)
- MUC7 (mucin 7, secreted)
- SELP (selectin P)
- IL6 (interleukin 6)
- CCL2 (C-C motif chemokine ligand 2)
- MUC3A (mucin 3A, cell surface associated)
- MUC1 (mucin 1, cell surface associated)
- PTGS2 (prostaglandin-endoperoxide synthase 2)
- MUC16 (mucin 16, cell surface associated)
- SIGLEC9 (sialic acid binding Ig like lectin 9)
- SELE (selectin E)
- SPN (sialophorin)
- MUC4 (mucin 4, cell surface associated)
- TFF2 (trefoil factor 2)
- MUC5AC (mucin 5AC, oligomeric mucus/gel-forming)
- LGALS3 (galectin 3)
- GALNT1 (polypeptide N-acetylgalactosaminyltransferase 1)
- CCR2 (C-C motif chemokine receptor 2)
- TFF1 (trefoil factor 1)
- IL4 (interleukin 4)
- MUC5B (mucin 5B, oligomeric mucus/gel-forming)
- MUC6 (mucin 6, oligomeric mucus/gel-forming (gene/pseudogene))
- GKN2 (gastrokine 2)
- MME (membrane metalloendopeptidase)

Set: mucins
